Organism: Caenorhabditis elegans
Source: WormEnrichr library Phenotypes WormBase 2018
Set type: genes associated with a phenotype

Genes (73):
apc-1, C33D12.17, cdl-1, ceh-31, cye-1, cyk-1, evl-1, evl-12, evl-13, evl-14, evl-15, evl-16, evl-17, evl-18, evl-19, evl-2, evl-20, evl-21, evl-23, evl-24, evl-3, evl-4, evl-6, evl-7, evl-8,
evl-9, F02D8.1, F29B9.5, fos-1, grd-12, grd-13, grd-14, grd-7, hbl-1, hlh-28, hlh-29, hpl-1, hpl-2, K12C11.1, let-346, let-418, let-420, let-421, lin-13, lin-14, lin-28, lin-29, lin-40, lin-42, lin-43,
lis-1, mag-1, mett-10, ned-8, nud-1, pad-2, pas-5, ptr-11, ptr-18, ptr-23, ptr-3, R05D3.8, rbbp-5, rfl-1, rfp-1, smo-1, spe-49, uba-2, ubc-12, ubc-9, ula-1, xnp-1, zyg-1

Set: everted vulva WBPhenotype:0000696
